Gene set: FLNA
Species: Homo sapiens
Database: Harmonizome dataset Hub Proteins Protein-Protein Interactions
Description: filamin A, alpha. The protein encoded by this gene is an actin-binding protein that crosslinks actin filaments and links actin filaments to membrane glycoproteins. The encoded protein is involved in remodeling the cytoskeleton to effect changes in cell shape and migration. This protein interacts with integrins, transmembrane receptor complexes, and second messengers. Defects in this gene are a cause of several syndromes, including periventricular nodular heterotopias (PVNH1, PVNH4), otopalatodigital syndromes (OPD1, OPD2), frontometaphyseal dysplasia (FMD), Melnick-Needles syndrome (MNS), and X-linked congenital idiopathic intestinal pseudoobstruction (CIIPX). Two transcript variants encoding different isoforms have been found for this gene.[provided by RefSeq, Mar 2009] (NCBI Entrez Gene Database, 2316)
Link: http://www.ncbi.nlm.nih.gov/gene/2316
Set type: hub protein
Association: protein-hub protein associations from aggregated protein-protein interaction data
Measurement: association by data aggregation

Genes (131):
- ABL1 (ABL proto-oncogene 1, non-receptor tyrosine kinase)
- ACTB (actin beta)
- ACTG1 (actin gamma 1)
- AKT1 (AKT serine/threonine kinase 1)
- APC (APC regulator of Wnt signaling pathway)
- AR (androgen receptor)
- ARHGAP24 (Rho GTPase activating protein 24)
- ARRB1 (arrestin beta 1)
- ARRB2 (arrestin beta 2)
- ATG2A (autophagy related 2A)
- BANF1 (barrier to autointegration nuclear assembly factor 1)
- BRCA1 (BRCA1 DNA repair associated)
- BRCA2 (BRCA2 DNA repair associated)
- BTK (Bruton tyrosine kinase)
- CALCR (calcitonin receptor)
- CAMK2A (calcium/calmodulin dependent protein kinase II alpha)
- CAMK2B (calcium/calmodulin dependent protein kinase II beta)
- CAMK2D (calcium/calmodulin dependent protein kinase II delta)
- CAMK2G (calcium/calmodulin dependent protein kinase II gamma)
- CAMKK2 (calcium/calmodulin dependent protein kinase kinase 2)
- CASR (calcium sensing receptor)
- CAV1 (caveolin 1)
- CCNB1 (cyclin B1)
- CCNB2 (cyclin B2)
- CDC42 (cell division cycle 42)
- CDK1 (cyclin dependent kinase 1)
- CEACAM1 (CEA cell adhesion molecule 1)
- CFTR (CF transmembrane conductance regulator)
- CMIP (c-Maf inducing protein)
- CRK (CRK proto-oncogene, adaptor protein)
- DCN (decorin)
- DMWD (DM1 locus, WD repeat containing)
- DRD1 (dopamine receptor D1)
- DRD2 (dopamine receptor D2)
- DRD3 (dopamine receptor D3)
- ELP1 (elongator acetyltransferase complex subunit 1)
- ERBB3 (erb-b2 receptor tyrosine kinase 3)
- ESR1 (estrogen receptor 1)
- F3 (coagulation factor III, tissue factor)
- FBLIM1 (filamin binding LIM protein 1)
- FILIP1 (filamin A interacting protein 1)
- FLNA (filamin A)
- FLNB (filamin B)
- FURIN (furin, paired basic amino acid cleaving enzyme)
- FYN (FYN proto-oncogene, Src family tyrosine kinase)
- G3BP1 (G3BP stress granule assembly factor 1)
- GABARAPL1 (GABA type A receptor associated protein like 1)
- GP1BA (glycoprotein Ib platelet subunit alpha)
- GRB2 (growth factor receptor bound protein 2)
- GRIK1 (glutamate ionotropic receptor kainate type subunit 1)
- GRIK3 (glutamate ionotropic receptor kainate type subunit 3)
- GRM4 (glutamate metabotropic receptor 4)
- GRM5 (glutamate metabotropic receptor 5)
- GRM7 (glutamate metabotropic receptor 7)
- GRM8 (glutamate metabotropic receptor 8)
- GSK3B (glycogen synthase kinase 3 beta)
- HSP90AB1 (heat shock protein 90 alpha family class B member 1)
- IKBKB (inhibitor of nuclear factor kappa B kinase subunit beta)
- IKBKG (inhibitor of nuclear factor kappa B kinase regulatory subunit gamma)
- ITGB1 (integrin subunit beta 1)
- ITGB3 (integrin subunit beta 3)
- ITGB4 (integrin subunit beta 4)
- ITGB5 (integrin subunit beta 5)
- ITGB6 (integrin subunit beta 6)
- ITGB7 (integrin subunit beta 7)
- KCND2 (potassium voltage-gated channel subfamily D member 2)
- KCNJ2 (potassium inwardly rectifying channel subfamily J member 2)
- LMNA (lamin A/C)
- MAP2K1 (mitogen-activated protein kinase kinase 1)
- MAP2K2 (mitogen-activated protein kinase kinase 2)
- MAP2K4 (mitogen-activated protein kinase kinase 4)
- MAP2K6 (mitogen-activated protein kinase kinase 6)
- MAP3K1 (mitogen-activated protein kinase kinase kinase 1)
- MAP3K3 (mitogen-activated protein kinase kinase kinase 3)
- MAP3K7 (mitogen-activated protein kinase kinase kinase 7)
- MAPK14 (mitogen-activated protein kinase 14)
- MTNR1A (melatonin receptor 1A)
- MTNR1B (melatonin receptor 1B)
- MTOR (mechanistic target of rapamycin kinase)
- MYB (MYB proto-oncogene, transcription factor)
- MYOT (myotilin)
- MYOZ1 (myozenin 1)
- MYOZ2 (myozenin 2)
- NPHP1 (nephrocystin 1)
- OPRM1 (opioid receptor mu 1)
- OTUD1 (OTU deubiquitinase 1)
- OTUD5 (OTU deubiquitinase 5)
- PAK1 (p21 (RAC1) activated kinase 1)
- PCBP2 (poly(rC) binding protein 2)
- PIK3R1 (phosphoinositide-3-kinase regulatory subunit 1)
- PLCG1 (phospholipase C gamma 1)
- PLCG2 (phospholipase C gamma 2)
- PRKACA (protein kinase cAMP-activated catalytic subunit alpha)
- PRKACB (protein kinase cAMP-activated catalytic subunit beta)
- PRKCA (protein kinase C alpha)
- PRKCB (protein kinase C beta)
- PRR5 (proline rich 5)
- PSEN1 (presenilin 1)
- PSEN2 (presenilin 2)
- RAC1 (Rac family small GTPase 1)
- RALA (RAS like proto-oncogene A)
- RHOA (ras homolog family member A)
- RICTOR (RPTOR independent companion of MTOR complex 2)
- RIPK3 (receptor interacting serine/threonine kinase 3)
- RPS6KA1 (ribosomal protein S6 kinase A1)
- RPS6KA2 (ribosomal protein S6 kinase A2)
- RPS6KA3 (ribosomal protein S6 kinase A3)
- SELE (selectin E)
- SH2B3 (SH2B adaptor protein 3)
- SHBG (sex hormone binding globulin)
- SIGLEC10 (sialic acid binding Ig like lectin 10)
- SMAD2 (SMAD family member 2)
- SMAD3 (SMAD family member 3)
- SMAD5 (SMAD family member 5)
- SRC (SRC proto-oncogene, non-receptor tyrosine kinase)
- SVIL (supervillin)
- TAB2 (TGF-beta activated kinase 1 (MAP3K7) binding protein 2)
- TJP1 (tight junction protein 1)
- TLR1 (toll like receptor 1)
- TLR10 (toll like receptor 10)
- TNFRSF1B (TNF receptor superfamily member 1B)
- TNIP2 (TNFAIP3 interacting protein 2)
- TRAF2 (TNF receptor associated factor 2)
- TRIO (trio Rho guanine nucleotide exchange factor)
- TSGA10 (testis specific 10)
- TTN (titin)
- ULK2 (unc-51 like autophagy activating kinase 2)
- USP45 (ubiquitin specific peptidase 45)
- VHL (von Hippel-Lindau tumor suppressor)
- YWHAG (tyrosine 3-monooxygenase/tryptophan 5-monooxygenase activation protein gamma)
- YWHAZ (tyrosine 3-monooxygenase/tryptophan 5-monooxygenase activation protein zeta)
